Gene set: z chromosome
Species: Homo sapiens
Database: Harmonizome dataset COMPARTMENTS Text-mining Protein Localization Evidence Scores
Description: The sex chromosome present in both sexes of species in which the female is the heterogametic sex. Two copies of the Z chromosome are present in each somatic cell of males and one copy is present in females. (Gene Ontology, GO_0000807)
Set type: cellular component
Association: protein-cellular component associations from automated text-mining of biomedical literature
Measurement: association by text-mining

Genes (80):
- DMRT1 (doublesex and mab-3 related transcription factor 1)
- CHD1 (chromodomain helicase DNA binding protein 1)
- ATP5F1A (ATP synthase F1 subunit alpha)
- SBNO1 (strawberry notch homolog 1)
- UBE2R2 (ubiquitin conjugating enzyme E2 R2)
- TOP3B (DNA topoisomerase III beta)
- CHRNB3 (cholinergic receptor nicotinic beta 3 subunit)
- GALNT9 (polypeptide N-acetylgalactosaminyltransferase 9)
- ACO1 (aconitase 1)
- GJD4 (gap junction protein delta 4)
- NDST4 (N-deacetylase and N-sulfotransferase 4)
- DMRT2 (doublesex and mab-3 related transcription factor 2)
- SLC35F1 (solute carrier family 35 member F1)
- ESRP2 (epithelial splicing regulatory protein 2)
- HINT1 (histidine triad nucleotide binding protein 1)
- HEMGN (hemogen)
- PDE6A (phosphodiesterase 6A)
- ZFAND5 (zinc finger AN1-type containing 5)
- PRLR (prolactin receptor)
- KIF21B (kinesin family member 21B)
- B4GALT1 (beta-1,4-galactosyltransferase 1)
- SRY (sex determining region Y)
- CCNY (cyclin Y)
- TPI1 (triosephosphate isomerase 1)
- NOVA1 (NOVA alternative splicing regulator 1)
- SPEF2 (sperm flagellar and cilia associated 2)
- ALDOB (aldolase, fructose-bisphosphate B)
- WAC (WW domain containing adaptor with coiled-coil)
- WDR36 (WD repeat domain 36)
- FOXE1 (forkhead box E1)
- SLC12A2 (solute carrier family 12 member 2)
- GGA1 (golgi associated, gamma adaptin ear containing, ARF binding protein 1)
- HSD17B4 (hydroxysteroid 17-beta dehydrogenase 4)
- TAX1BP1 (Tax1 binding protein 1)
- SPIN1 (spindlin 1)
- RPL37 (ribosomal protein L37)
- PRKCI (protein kinase C iota)
- ELL2 (elongation factor for RNA polymerase II 2)
- ZFR (zinc finger RNA binding protein)
- RFK (riboflavin kinase)
- TULP1 (TUB like protein 1)
- SF3A1 (splicing factor 3a subunit 1)
- PAK3 (p21 (RAC1) activated kinase 3)
- APTX (aprataxin)
- GIT2 (GIT ArfGAP 2)
- SYCP2 (synaptonemal complex protein 2)
- CR1 (complement C3b/C4b receptor 1 (Knops blood group))
- MNT (MAX network transcriptional repressor)
- SCAMP1 (secretory carrier membrane protein 1)
- NTRK2 (neurotrophic receptor tyrosine kinase 2)
- PLAA (phospholipase A2 activating protein)
- ESD (esterase D)
- NR2F1 (nuclear receptor subfamily 2 group F member 1)
- GALR1 (galanin receptor 1)
- ACO2 (aconitase 2)
- RGMB (repulsive guidance molecule BMP co-receptor b)
- GADD45G (growth arrest and DNA damage inducible gamma)
- PCSK1 (proprotein convertase subtilisin/kexin type 1)
- OTC (ornithine transcarbamylase)
- KLF6 (KLF transcription factor 6)
- SOX9 (SRY-box transcription factor 9)
- ADGRV1 (adhesion G protein-coupled receptor V1)
- GHR (growth hormone receptor)
- VIPR1 (vasoactive intestinal peptide receptor 1)
- FOXL2 (forkhead box L2)
- NRGN (neurogranin)
- ERAP1 (endoplasmic reticulum aminopeptidase 1)
- B4GALT6 (beta-1,4-galactosyltransferase 6)
- HSD17B1P1 (hydroxysteroid 17-beta dehydrogenase 1 pseudogene 1)
- TRPC4 (transient receptor potential cation channel subfamily C member 4)
- NIPBL (NIPBL cohesin loading factor)
- GNRHR (gonadotropin releasing hormone receptor)
- SH3GL2 (SH3 domain containing GRB2 like 2, endophilin A1)
- FBN2 (fibrillin 2)
- RAB5A (RAB5A, member RAS oncogene family)
- MUSK (muscle associated receptor tyrosine kinase)
- ATRX (ATRX chromatin remodeler)
- THRA (thyroid hormone receptor alpha)
- DRD2 (dopamine receptor D2)
- NF2 (NF2, moesin-ezrin-radixin like (MERLIN) tumor suppressor)
